Relations of Homo sapiens SSB in curated interaction databases, through Pathway Commons

SSB interacts with A1BG (BIND) [PMID 12584332]; ABI1 (BioGRID) [PMID 26344197]; ACOT7 (BioGRID) [PMID 35008187]; ACTB (BioGRID) [PMID 35831314]; ACTC1 (BioGRID) [PMID 30890647]; ADSL (BioGRID) [PMID 35831314]; AHCY (IntAct/BioGRID) [PMID 28877994, 35831314]; AKT1 (BioGRID) [PMID 35831314]; ALMS1 (BIND) [PMID 15084396]; ANKMY2 (BioGRID) [PMID 26344197]; ANP32A (BioGRID) [PMID 22863883]; APP (BioGRID) [PMID 21832049]; AR (BioGRID) [PMID 35785414]; ARFGEF1 (IntAct/DIP/BioGRID) [PMID 18292223]; ARGLU1 (BioGRID) [PMID 35271311]; ARHGAP12 (BioGRID) [PMID 32203420]; ARHGAP24 (IntAct/BioGRID) [PMID 32203420]; ARHGAP36 (IntAct/BioGRID) [PMID 32203420]; ARHGEF39 (BioGRID) [PMID 32203420]; ARIH2 (BioGRID) [PMID 31253590]; ARMC6 (IntAct/BioGRID) [PMID 26496610]; ATOH1 (BioGRID) [PMID 27542412]; ATP5F1A (BioGRID) [PMID 35831314]; BAG1 (BioGRID) [PMID 34428256]; BAP1 (BioGRID) [PMID 35446349].
SSB interacts with BARD1 (BioGRID) [PMID 22990118]; BCCIP (BioGRID) [PMID 35831314]; BCL6 (BioGRID) [PMID 35008187]; BIRC3 (BioGRID) [PMID 30948266]; BMI1 (IntAct/BioGRID) [PMID 24457600, 34316702]; BRAF (BioGRID) [PMID 27684187]; BRCA1 (BioGRID) [PMID 26831064]; BRD4 (BioGRID) [PMID 35987950]; BRD7 (BioGRID) [PMID 30940648]; BYSL (BioGRID) [PMID 35271311]; CALR (BioGRID) [PMID 35831314]; CAND1 (IntAct/BioGRID) [PMID 21145461]; CAP1 (BioGRID) [PMID 35831314]; CAPZA1 (BioGRID) [PMID 35831314]; CAPZB (BioGRID) [PMID 35831314]; CASP4 (BioGRID) [PMID 35831314]; CBX3 (BioGRID) [PMID 34079125]; CBX6 (IntAct/BioGRID) [PMID 21282530]; CCDC124 (BioGRID) [PMID 35271311]; CCDC71 (IntAct/BioGRID) [PMID 30021884]; CCNA2 (IntAct/BioGRID) [PMID 26496610]; CCNF (BioGRID) [PMID 33729478, 36114006]; CCS (BioGRID) [PMID 35831314]; CCT2 (BioGRID) [PMID 35831314]; CCT4 (BioGRID) [PMID 35831314].
SSB interacts with CCT5 (BioGRID) [PMID 35831314]; CCT6A (BioGRID) [PMID 35831314]; CCT7 (BioGRID) [PMID 35831314]; CCT8 (BioGRID) [PMID 35831314]; CDC37 (BioGRID) [PMID 26344197, 35831314]; CDC42 (BioGRID) [PMID 31478661]; CDK2 (BioGRID) [PMID 21319273]; CEP135 (IntAct) [PMID 35709258]; CEP63 (IntAct) [PMID 35709258]; CIT (BioGRID) [PMID 31586073]; COPS5 (IntAct/BioGRID) [PMID 21145461]; COPZ1 (BioGRID) [PMID 35831314]; CPOX (BioGRID) [PMID 35831314]; CSNK2A1 (IntAct/BioGRID) [PMID 19039329, 22113938]; CSNK2B (BioGRID) [PMID 19039329]; CTTN (IntAct/BioGRID) [PMID 22863883, 28877994]; CUL1 (IntAct/BioGRID) [PMID 21145461]; CUL2 (IntAct/BioGRID) [PMID 21145461, 35831314]; CUL3 (IntAct/BioGRID) [PMID 21145461, 35563538]; CUL4B (IntAct/BioGRID) [PMID 21145461]; CWF19L2 (BioGRID) [PMID 35271311]; CYLD (BioGRID) [PMID 27591049, 31067453]; DDRGK1 (BioGRID) [PMID 32807901]; DDX21 (BioGRID) [PMID 35271311]; DDX27 (BioGRID) [PMID 26344197].
SSB interacts with DDX5 (BioGRID) [PMID 35831314]; DDX54 (BioGRID) [PMID 26344197]; DDX6 (BioGRID) [PMID 35271311]; DHX30 (BioGRID) [PMID 35271311]; DHX36 (BioGRID) [PMID 35271311]; DHX9 (BioGRID) [PMID 35271311]; DNAJB11 (BioGRID) [PMID 35831314]; DNM1L (IntAct/BioGRID) [PMID 22863883, 29128334]; DOCK8 (IntAct/BioGRID) [PMID 32203420]; DOT1L (BioGRID) [PMID 35850772]; DSG1 (BioGRID) [PMID 35271311]; DST (IntAct/BioGRID) [PMID 30021884]; DUS1L (BioGRID) [PMID 35271311]; DUS2 (BioGRID) [PMID 35271311]; DUS3L (BioGRID) [PMID 35271311]; EEF1A1 (BioGRID) [PMID 26344197]; EFL1 (BioGRID) [PMID 35831314]; EFTUD2 (BioGRID) [PMID 28515276]; EGFR (BioGRID) [PMID 28065597]; EIF2AK2 (IntAct/BioGRID) [PMID 21903422]; EIF2B4 (BioGRID) [PMID 35271311]; EIF3A (BioGRID) [PMID 35271311]; EIF3H (BioGRID) [PMID 32269044, 35271311]; EIF3K (BioGRID) [PMID 35271311]; EIF3L (BioGRID) [PMID 35831314].
SSB interacts with EIF3M (BioGRID) [PMID 35271311]; EIF4B (BioGRID) [PMID 35831314]; ELAVL1 (BioGRID) [PMID 19322201, 35271311]; EMD (BioGRID) [PMID 17620012]; EP300 (BioGRID) [PMID 30110629, 33742100]; EPRS1 (BioGRID) [PMID 35831314]; ERI1 (BioGRID) [PMID 35271311]; ESR1 (BioGRID) [PMID 33731348]; ESR2 (BioGRID) [PMID 29509190]; EWSR1 (BioGRID) [PMID 24999758]; EXOSC10 (BioGRID) [PMID 26344197]; EZH2 (BioGRID) [PMID 36517590]; FAN1 (BioGRID) [PMID 27432908]; FASN (BioGRID) [PMID 35831314]; FAU (BioGRID) [PMID 35271311]; FBL (IntAct/BioGRID) [PMID 29568061, 35271311]; FBXO32 (BioGRID) [PMID 29142217]; FN1 (IntAct/BioGRID) [PMID 19738201]; FOXC1 (BioGRID) [PMID 34551306]; FZR1 (BioGRID) [PMID 33306668]; G3BP1 (BioGRID) [PMID 35831314]; GABARAP (IntAct) [PMID 20562859]; GABARAPL1 (IntAct) [PMID 20562859]; GABARAPL2 (IntAct) [PMID 20562859]; GAPDH (BioGRID) [PMID 35831314].
SSB interacts with GARS1 (BioGRID) [PMID 35831314]; GLUL (BioGRID) [PMID 35831314]; GRSF1 (BioGRID) [PMID 32877691]; GTF3A (BioGRID) [PMID 35271311]; GZMH (BioGRID) [PMID 19039329]; H1-1 (BioGRID) [PMID 33961781]; H1-4 (IntAct/BioGRID) [PMID 28514442, 33961781]; H2AX (BioGRID) [PMID 16522924, 35831314]; H2BC21 (IntAct/BioGRID) [PMID 30021884]; H2BC3 (BioGRID) [PMID 27248496]; H3C1 (IntAct/BioGRID) [PMID 29568061]; H3C10 (IntAct/BioGRID) [PMID 29568061]; H3C11 (IntAct/BioGRID) [PMID 29568061]; H3C12 (IntAct/BioGRID) [PMID 29568061]; H3C2 (IntAct/BioGRID) [PMID 29568061]; H3C3 (IntAct/BioGRID) [PMID 29568061]; H3C4 (IntAct/BioGRID) [PMID 29568061]; H3C6 (IntAct/BioGRID) [PMID 29568061]; H3C7 (IntAct/BioGRID) [PMID 29568061]; H3C8 (IntAct/BioGRID) [PMID 29568061]; H4C1 (BioGRID) [PMID 27248496, 35831314]; H4C11 (BioGRID) [PMID 27248496, 35831314]; H4C12 (BioGRID) [PMID 27248496, 35831314]; H4C13 (BioGRID) [PMID 27248496, 35831314]; H4C14 (BioGRID) [PMID 27248496, 35831314].
SSB interacts with H4C15 (BioGRID) [PMID 27248496, 35831314]; H4C16 (BioGRID) [PMID 27248496, 35831314]; H4C2 (BioGRID) [PMID 27248496, 35831314]; H4C3 (BioGRID) [PMID 27248496, 35831314]; H4C4 (BioGRID) [PMID 27248496, 35831314]; H4C5 (BioGRID) [PMID 27248496, 35831314]; H4C6 (BioGRID) [PMID 27248496, 35831314]; H4C8 (BioGRID) [PMID 27248496, 35831314]; H4C9 (BioGRID) [PMID 27248496, 35831314]; HAPSTR1 (BioGRID) [PMID 35776542]; HDAC4 (BioGRID) [PMID 27684187]; HDAC6 (BioGRID) [PMID 35676659]; HDGF (BioGRID) [PMID 21907836]; HEATR3 (BioGRID) [PMID 35271311]; HERC2 (BioGRID) [PMID 29511261]; HEXIM1 (BioGRID) [PMID 29845934]; HMGA1 (IntAct/BioGRID) [PMID 18850631]; HNRNPA1 (BioGRID) [PMID 25324306]; HNRNPA3 (BioGRID) [PMID 35831314]; HNRNPAB (BioGRID) [PMID 35271311]; HNRNPD (BioGRID) [PMID 35271311]; HNRNPDL (BioGRID) [PMID 35271311]; HNRNPK (BioGRID) [PMID 35831314]; HNRNPR (BioGRID) [PMID 35831314]; HNRNPUL1 (BioGRID) [PMID 35271311].
SSB interacts with HSD17B10 (BioGRID) [PMID 33961781, 35271311]; HSP90AB1 (BioGRID) [PMID 35831314]; HSPA1A (BioGRID) [PMID 32687490]; HSPA1B (BioGRID) [PMID 32687490]; HSPA2 (IntAct) [PMID 32814053]; HSPA5 (BioGRID) [PMID 35831314]; HSPA7 (BioGRID) [PMID 32687490]; HSPA8 (BioGRID) [PMID 32687490]; HTT (IntAct) [PMID 32814053]; HUWE1 (BioGRID) [PMID 25147182]; IFI16 (BioGRID) [PMID 31665637]; IFIT3 (IntAct/BioGRID) [PMID 21642987]; IFIT5 (BioGRID) [PMID 33961781]; IGF2BP1 (BioGRID) [PMID 35271311]; IKBKE (IntAct) [PMID 17353931]; IL7R (BioGRID) [PMID 23151878]; ILF3 (BioGRID) [PMID 35271311]; ITFG1 (BioGRID) [PMID 25437307]; ITSN1 (BioGRID) [PMID 32203420]; JUN (IntAct) [PMID 25609649]; KARS1 (BioGRID) [PMID 22863883, 35831314]; KCMF1 (BioGRID) [PMID 29511261]; KIAA1549 (BioGRID) [PMID 27684187]; KIF14 (BioGRID) [PMID 31586073]; KIF23 (BioGRID) [PMID 31586073].
SSB interacts with KLF12 (IntAct/BioGRID) [PMID 35140242]; KLF15 (IntAct/BioGRID) [PMID 35140242]; KLF16 (IntAct/BioGRID) [PMID 35140242]; KLF4 (IntAct/BioGRID) [PMID 35140242]; KPNA2 (BioGRID) [PMID 35271311]; KPNB1 (BioGRID) [PMID 35271311]; KRR1 (BioGRID) [PMID 33961781]; LARP1 (BioGRID) [PMID 35271311]; LARP7 (BioGRID) [PMID 26344197, 26725010, 29845934, 35271311]; LDHC (BioGRID) [PMID 35271311]; LIN28A (IntAct/BioGRID) [PMID 24778252, 33961781, 34816099]; LMNB1 (BioGRID) [PMID 35831314]; LRRK2 (BioGRID) [PMID 31046837]; LSM2 (BioGRID) [PMID 35831314]; LYAR (IntAct) [PMID 17353931]; MACF1 (BioGRID) [PMID 35831314]; MAP1LC3B (IntAct) [PMID 20562859]; MAP3K14 (IntAct) [PMID 14743216]; MAPT (IntAct) [PMID 26269332, 35063084]; MAT2A (BioGRID) [PMID 35831314]; MAX (BIND) [PMID 12808131]; MEN1 (BioGRID) [PMID 35850772]; MEPCE (BioGRID) [PMID 29845934]; METTL1 (BioGRID) [PMID 35271311]; METTL14 (BioGRID) [PMID 36597993].
SSB interacts with METTL16 (BioGRID) [PMID 35271311]; MOB3C (BioGRID) [PMID 37536630]; MRPL1 (IntAct/BioGRID) [PMID 26496610]; MSN (BioGRID) [PMID 35831314]; MTREX (BioGRID) [PMID 35271311]; MYC (BIND/BioGRID) [PMID 12808131, 30415952, 35013218]; MYCN (BioGRID) [PMID 35013218]; MYH9 (BioGRID) [PMID 26344197]; NAPA (IntAct) [PMID 28877994]; NAPG (IntAct) [PMID 28877994]; NAT10 (BioGRID) [PMID 26344197]; NCL (IntAct/DIP/BioGRID/HPRD) [PMID 12096904, 18292223]; NDUFB10 (IntAct) [PMID 32814053]; NEDD8 (IntAct/BioGRID) [PMID 21145461]; NEIL1 (BioGRID) [PMID 33961781]; NEK4 (IntAct/BioGRID) [PMID 25798074]; NFIC (BioGRID) [PMID 35831314]; NFX1 (BioGRID) [PMID 31059266]; NHP2 (BioGRID) [PMID 24981860]; NIFK (BioGRID) [PMID 26344197]; NINL (BioGRID) [PMID 26485645]; NME2 (IntAct) [PMID 17353931]; NOB1 (BioGRID) [PMID 35271311]; NOP56 (BioGRID) [PMID 26344197]; NOP58 (BioGRID) [PMID 35271311].
SSB interacts with NPLOC4 (BioGRID) [PMID 22863883, 35271311]; NPM1 (BioGRID) [PMID 35831314]; NR2C2 (BioGRID) [PMID 30463901]; NR3C1 (IntAct) [PMID 20195357]; NSUN2 (BioGRID) [PMID 35271311, 35831314]; NTRK1 (BioGRID) [PMID 25921289]; NUP153 (BioGRID) [PMID 35271311]; NUP50 (BioGRID) [PMID 34079125]; OASL (IntAct/BioGRID) [PMID 30833792]; OGT (BioGRID) [PMID 32994395]; OTUB1 (BioGRID) [PMID 35831314]; OXER1 (IntAct/BioGRID) [PMID 30021884]; PABPC1 (BioGRID) [PMID 35831314]; PABPC4 (BioGRID) [PMID 24981860]; PAF1 (BioGRID) [PMID 35271311]; PAXIP1 (BioGRID) [PMID 22990118]; PDCD4 (BioGRID) [PMID 35271311]; PER2 (BioGRID) [PMID 35122331]; PHB1 (BioGRID) [PMID 27025967]; PHGDH (IntAct) [PMID 28877994]; PINK1 (BioGRID) [PMID 31300519]; PLCB3 (BioGRID) [PMID 35831314]; PLEKHA4 (BioGRID) [PMID 31091453]; PLEKHA7 (IntAct) [PMID 28877994]; PLEKHG4 (BioGRID) [PMID 32203420].
SSB interacts with PLEKHG6 (BioGRID) [PMID 32203420]; PMVK (IntAct/BioGRID) [PMID 17353931]; POC5 (IntAct) [PMID 35709258]; POLE (BioGRID) [PMID 26344197]; POLR1C (BioGRID) [PMID 26344197]; POP1 (BioGRID) [PMID 35271311]; POP4 (BioGRID) [PMID 35271311]; POP7 (BioGRID) [PMID 35271311]; PPIE (BioGRID) [PMID 27684187]; PPP2CA (BioGRID) [PMID 22863883]; PPP6C (BioGRID) [PMID 27684187]; PPT1 (BioGRID) [PMID 26217791]; PRDX3 (BioGRID) [PMID 35831314]; PRKAB1 (IntAct) [PMID 17353931]; PRKAR1A (BioGRID) [PMID 35831314]; PRKCI (IntAct/BioGRID) [PMID 26496610]; PRKN (BioGRID) [PMID 35256949, 35509820]; PRMT1 (BioGRID) [PMID 34728620]; PRNP (BioGRID) [PMID 29791485, 36543142]; PRPF19 (BioGRID) [PMID 35831314]; PRPF31 (IntAct/BioGRID) [PMID 27173435]; PRRC2C (BioGRID) [PMID 35831314]; PTEN (BioGRID) [PMID 31685992]; PTP4A1 (BioGRID) [PMID 27432908]; PTPN1 (BioGRID) [PMID 35831314].
SSB interacts with PUF60 (IntAct/BioGRID) [PMID 17353931, 33961781]; PUS7 (BioGRID) [PMID 26344197, 35271311]; RABGGTA (BioGRID) [PMID 22863883]; RAF1 (BioGRID) [PMID 36244648]; RAPGEF4 (IntAct) [PMID 32814053]; RARA (BioGRID) [PMID 35831314]; RASA4 (BIND) [PMID 15574333]; RBM34 (BioGRID) [PMID 26344197]; RBM39 (BioGRID) [PMID 28302793]; RDX (BioGRID) [PMID 35831314]; RECQL4 (BioGRID) [PMID 29229926]; RIOK1 (BioGRID) [PMID 21081503]; RNF113A (BioGRID) [PMID 35819319]; RNF2 (BioGRID) [PMID 24457600]; RO60 (BioGRID/HPRD) [PMID 10785401, 12096904, 33961781, 35271311]; RPL10A (BioGRID) [PMID 35271311]; RPL11 (BioGRID) [PMID 35271311]; RPL13 (BioGRID) [PMID 35271311]; RPL13A (BioGRID) [PMID 35271311]; RPL14 (BioGRID) [PMID 35271311]; RPL17 (BioGRID) [PMID 35271311]; RPL19 (BioGRID) [PMID 35271311]; RPL21 (BioGRID) [PMID 35271311]; RPL22 (BioGRID) [PMID 35271311]; RPL23A (BioGRID) [PMID 35271311].
SSB interacts with RPL27 (BioGRID) [PMID 35271311]; RPL27A (BioGRID) [PMID 35271311]; RPL3 (BioGRID) [PMID 35271311]; RPL31 (BioGRID) [PMID 26344197, 33961781, 35271311]; RPL35 (BioGRID) [PMID 33961781, 35271311]; RPL36 (BioGRID) [PMID 35271311]; RPL39 (BioGRID) [PMID 35271311]; RPL4 (BioGRID) [PMID 35271311]; RPL5 (BioGRID) [PMID 35271311]; RPL7 (BioGRID) [PMID 35271311]; RPL7A (BioGRID) [PMID 35271311]; RPLP0 (BioGRID) [PMID 35271311]; RPLP1 (BioGRID) [PMID 35271311]; RPLP2 (BioGRID) [PMID 35271311]; RPN1 (IntAct) [PMID 28877994]; RPP14 (BioGRID) [PMID 35271311]; RPP25L (BioGRID) [PMID 35271311]; RPP30 (BioGRID) [PMID 35271311]; RPP38 (BioGRID) [PMID 35271311]; RPP40 (BioGRID) [PMID 35271311]; RPRD1B (IntAct) [PMID 28877994]; RPS10 (BioGRID) [PMID 33961781]; RPS11 (BioGRID) [PMID 35271311]; RPS13 (BioGRID) [PMID 35271311]; RPS15 (BioGRID) [PMID 35271311].
SSB interacts with RPS15A (BioGRID) [PMID 35271311]; RPS16 (BioGRID) [PMID 35271311]; RPS18 (BioGRID) [PMID 35271311]; RPS19 (BioGRID) [PMID 33961781, 35271311]; RPS2 (BioGRID) [PMID 33961781, 35271311]; RPS20 (BioGRID) [PMID 35271311]; RPS24 (BioGRID) [PMID 35271311]; RPS25 (BioGRID) [PMID 35271311]; RPS26 (BioGRID) [PMID 35271311]; RPS27A (BioGRID) [PMID 35271311]; RPS27L (BioGRID) [PMID 35271311]; RPS28 (BioGRID) [PMID 35271311]; RPS3 (BioGRID) [PMID 26344197]; RPS3A (BioGRID) [PMID 35271311]; RPS4X (BioGRID) [PMID 35271311]; RPS5 (BioGRID) [PMID 35271311]; RPS6 (IntAct/BioGRID) [PMID 29568061]; RPS7 (BioGRID) [PMID 35271311]; RPS8 (BioGRID) [PMID 35271311]; RPSA (IntAct/BioGRID) [PMID 28877994, 33961781, 35271311]; RPSA2 (BioGRID) [PMID 33961781]; RRBP1 (IntAct) [PMID 28877994]; RRP9 (BioGRID) [PMID 35271311]; RSL1D1 (BioGRID) [PMID 33961781]; RSPRY1 (IntAct) [PMID 28877994].
SSB interacts with RSRC1 (BioGRID) [PMID 35271311]; RXRB (IntAct) [PMID 20195357]; RYBP (IntAct) [PMID 34316702]; SAFB (IntAct) [PMID 28877994]; SAFB2 (BioGRID) [PMID 26344197]; SAP130 (BioGRID) [PMID 35831314]; SART3 (BioGRID) [PMID 33961781, 35271311]; SCHIP1 (IntAct) [PMID 20195357]; SDC4 (IntAct) [PMID 28877994]; SEC13 (IntAct) [PMID 28877994]; SEC23A (IntAct) [PMID 28877994]; SEC23B (IntAct) [PMID 28877994]; SEC24C (IntAct) [PMID 28877994]; SEC61B (BioGRID) [PMID 35271311]; SEH1L (IntAct) [PMID 28877994]; SEMA7A (IntAct) [PMID 28877994]; SEPHS1 (IntAct) [PMID 28877994]; SEPTIN2 (IntAct) [PMID 28877994]; SEPTIN7 (IntAct) [PMID 28877994]; SERBP1 (BioGRID) [PMID 35271311]; SERPINH1 (IntAct) [PMID 28877994]; SET (IntAct) [PMID 28877994]; SETD1A (IntAct) [PMID 28877994]; SF1 (IntAct/BioGRID) [PMID 28877994, 35271311]; SFPQ (IntAct) [PMID 28877994].
SSB interacts with SGF29 (IntAct) [PMID 28877994]; SGTA (IntAct) [PMID 28877994]; SH3GL1 (IntAct) [PMID 28877994]; SH3KBP1 (IntAct) [PMID 28877994]; SHKBP1 (IntAct) [PMID 28877994]; SIPA1L3 (IntAct) [PMID 28877994]; SIRT6 (BioGRID) [PMID 34244565]; SIRT7 (BioGRID) [PMID 22586326]; SLBP (IntAct) [PMID 28877994]; SMC3 (BioGRID) [PMID 26344197]; SMN1 (IntAct) [PMID 28877994]; SMN2 (IntAct) [PMID 28877994]; SMTN (IntAct) [PMID 28877994]; SMURF1 (BioGRID) [PMID 23184937]; SNAI1 (BioGRID) [PMID 29331416]; SNCA (IntAct/BioGRID) [PMID 26496610, 36634849]; SNRNP70 (IntAct/BioGRID) [PMID 28877994, 29802200]; SNRPA1 (BioGRID) [PMID 26344197]; SNRPB (BioGRID) [PMID 35271311]; SNRPB2 (BioGRID) [PMID 26344197]; SNRPD1 (BioGRID) [PMID 35271311, 35831314]; SNRPD2 (BioGRID) [PMID 35271311]; SNRPD3 (BioGRID) [PMID 35271311, 35831314]; SNRPE (BioGRID) [PMID 35271311]; SNRPF (BioGRID) [PMID 35271311].
SSB interacts with SNU13 (BioGRID) [PMID 35271311]; SNW1 (IntAct) [PMID 28877994]; SNX9 (IntAct) [PMID 28877994]; SOD1 (IntAct/BioGRID) [PMID 29128334]; SORBS1 (IntAct) [PMID 28877994]; SORBS2 (IntAct) [PMID 28877994]; SOX15 (IntAct/BioGRID) [PMID 35140242]; SOX2 (IntAct/BioGRID) [PMID 23667531, 34732716, 35140242]; SP1 (BioGRID) [PMID 35831314]; SPIB (IntAct/BioGRID) [PMID 21988832]; SPINT1 (IntAct) [PMID 28877994]; SPP1 (BioGRID) [PMID 22779921]; SPTAN1 (IntAct) [PMID 28877994]; SPTBN1 (IntAct) [PMID 28877994]; SQSTM1 (IntAct) [PMID 28877994]; SRC (IntAct) [PMID 28877994]; SRP54 (BioGRID) [PMID 35271311]; SRP68 (BioGRID) [PMID 35271311]; SRP72 (BioGRID) [PMID 35271311]; SRP9 (BioGRID) [PMID 35271311]; SRRM2 (IntAct) [PMID 28877994]; SRRT (IntAct) [PMID 28877994]; SRSF5 (BioGRID) [PMID 33961781]; SRSF6 (BioGRID) [PMID 33961781, 35271311]; SSR1 (IntAct) [PMID 28877994].
SSB interacts with SSR4 (BioGRID) [PMID 35271311]; SSRP1 (BioGRID) [PMID 35271311, 35831314]; STAU1 (BioGRID) [PMID 30948266, 35271311]; STIP1 (BioGRID) [PMID 33239621]; STOML2 (IntAct) [PMID 28877994]; STON2 (IntAct) [PMID 28877994]; SUB1 (BioGRID) [PMID 35271311]; SULT2B1 (BioGRID) [PMID 35831314]; SUPT16H (BioGRID) [PMID 35271311, 35831314]; SURF2 (IntAct/BioGRID) [PMID 26186194, 28514442, 33961781]; SUZ12 (BioGRID) [PMID 24457600]; TADA2A (BioGRID) [PMID 20508642]; TAF1 (BIND) [PMID 12808131]; TARDBP (BioGRID) [PMID 20020773]; TBC1D9 (IntAct/BioGRID) [PMID 26496610]; TCOF1 (IntAct/BioGRID) [PMID 30021884]; TCP1 (BioGRID) [PMID 35831314]; TEX101 (IntAct/BioGRID) [PMID 30097533]; TFG (BioGRID) [PMID 35831314]; TGS1 (BioGRID) [PMID 35271311]; THUMPD3 (BioGRID) [PMID 35831314]; TIPARP (BioGRID) [PMID 35439318]; TIPRL (BioGRID) [PMID 35831314]; TLN1 (BioGRID) [PMID 35831314]; TLX1 (IntAct/BioGRID) [PMID 35140242].
SSB interacts with TNFRSF14 (IntAct) [PMID 17353931]; TOM1 (BioGRID) [PMID 35831314]; TP53 (BioGRID) [PMID 31152661]; TPM2 (BioGRID) [PMID 26344197]; TRAF6 (IntAct) [PMID 17353931]; TRIM24 (IntAct/BioGRID) [PMID 24981860]; TRIM33 (IntAct/BioGRID) [PMID 26496610]; TRIM67 (BioGRID) [PMID 36215168]; TRIT1 (BioGRID) [PMID 35271311]; TRMT10C (BioGRID) [PMID 35271311]; TRMT2A (IntAct/BioGRID) [PMID 28514442, 33961781, 35271311]; TRMT5 (BioGRID) [PMID 35271311]; TRMT6 (BioGRID) [PMID 26344197, 35271311]; TRMT61A (BioGRID) [PMID 35271311]; TRUB1 (BioGRID) [PMID 35271311]; TSEN2 (BioGRID) [PMID 35271311]; TSEN34 (BioGRID) [PMID 35271311]; TSR1 (BioGRID) [PMID 35271311]; TUT1 (BioGRID) [PMID 35271311]; TXNDC5 (BioGRID) [PMID 35831314]; U2AF1 (BioGRID) [PMID 35271311]; U2AF2 (BioGRID) [PMID 35271311]; UBA2 (BioGRID) [PMID 22863883]; UBC (BioGRID) [PMID 16196087]; UBE2M (BioGRID) [PMID 28581483].
SSB interacts with UBR5 (BioGRID) [PMID 31365120]; UFL1 (BioGRID) [PMID 32807901]; USP15 (BioGRID) [PMID 28276505]; VBP1 (BioGRID) [PMID 22863883]; VDAC1 (IntAct/BioGRID) [PMID 29128334]; VHL (IntAct) [PMID 17353931]; VIRMA (BioGRID) [PMID 29507755]; VRK1 (BioGRID) [PMID 28927264]; WDR5 (BioGRID) [PMID 33022573]; WDR6 (BioGRID) [PMID 35271311]; WDR74 (BioGRID) [PMID 26344197]; XIAP (BioGRID) [PMID 17287399]; XRCC6 (BioGRID) [PMID 30585729]; YBX1 (IntAct/BioGRID) [PMID 23986595, 24981860, 35271311]; YWHAB (BioGRID) [PMID 35831314]; YWHAE (BioGRID) [PMID 35831314]; YWHAZ (IntAct) [PMID 15161933]; ZC3H18 (BioGRID) [PMID 29298432]; ZC3HAV1 (BioGRID) [PMID 35271311]; ZCRB1 (BioGRID) [PMID 35271311]; ZEB1 (BioGRID) [PMID 34462429]; ZFR (BioGRID) [PMID 35271311]; ZNF330 (BioGRID) [PMID 34079125]; ZNF593 (BioGRID) [PMID 26344197]; ZRANB1 (BioGRID) [PMID 35944360].
SSB interacts with ZRANB2 (BioGRID) [PMID 35831314].
SSB is in a complex with ACTB (CORUM) [PMID 17620012]; BANF1 (CORUM) [PMID 17620012]; BCCIP (CORUM) [PMID 17620012]; CALM1 (CORUM) [PMID 16522924]; CALM2 (CORUM) [PMID 16522924]; CALM3 (CORUM) [PMID 16522924]; CALR (CORUM) [PMID 16522924]; CDC37 (CORUM) [PMID 17620012]; EIF3L (CORUM) [PMID 16522924]; EMD (CORUM) [PMID 17620012]; G3BP1 (CORUM) [PMID 17620012]; H2AX (CORUM) [PMID 16522924]; H2BC26 (CORUM) [PMID 16522924]; H4C1 (CORUM) [PMID 16522924]; H4C11 (CORUM) [PMID 16522924]; H4C12 (CORUM) [PMID 16522924]; H4C13 (CORUM) [PMID 16522924]; H4C14 (CORUM) [PMID 16522924]; H4C15 (CORUM) [PMID 16522924]; H4C16 (CORUM) [PMID 16522924]; H4C2 (CORUM) [PMID 16522924]; H4C3 (CORUM) [PMID 16522924]; H4C4 (CORUM) [PMID 16522924]; H4C5 (CORUM) [PMID 16522924]; H4C6 (CORUM) [PMID 16522924].
SSB is in a complex with H4C8 (CORUM) [PMID 16522924]; H4C9 (CORUM) [PMID 16522924]; HNRNPK (CORUM) [PMID 17620012]; HNRNPR (CORUM) [PMID 16522924]; HSPA5 (CORUM) [PMID 16522924]; LMNB1 (CORUM) [PMID 17620012]; LSM2 (CORUM) [PMID 17620012]; LSM8 (CORUM) [PMID 17620012]; NPM1 (CORUM) [PMID 16522924]; PABPC1 (CORUM) [PMID 16522924]; SAP130 (CORUM) [PMID 17620012]; SNRPD1 (CORUM) [PMID 17620012]; SSRP1 (CORUM) [PMID 16522924]; SUPT16H (CORUM) [PMID 16522924]; YWHAB (CORUM) [PMID 17620012]; YWHAE (CORUM) [PMID 17620012]; ZRANB2 (CORUM) [PMID 17620012].